FIDUXOSIN
Homo sapiens, Probes & Drugs

Targets (11):
- LMNA (lamin A/C): biochemical pActivity 4.75
- NFO: biochemical pActivity 4.95
- MEN1 (menin 1): biochemical pActivity 5.5
- AMPC: biochemical pActivity 5.15
- NPSR1 (neuropeptide S receptor 1): biochemical pActivity 5.0
- PMP22 (peripheral myelin protein 22): biochemical pActivity 4.52
- FTL (ferritin light chain): biochemical pActivity 5.45
- KMT2A (lysine methyltransferase 2A): biochemical pActivity 5.5
- MAPT (microtubule associated protein tau): biochemical pActivity 4.78
- GMNN (geminin DNA replication inhibitor): biochemical pActivity 4.45
- MTOR (mechanistic target of rapamycin kinase): cellular pActivity 4.63
